Organism: Schizosaccharomyces pombe
Source: PomBase single-locus phenotype annotations

Genes whose perturbation gives this phenotype (5):
- cdc10 (DNA-binding transcription factor, MBF transcription factor complex subunit Cdc10): cdc10-129 (amino_acid_mutation, Not assayed or wild type, microscopy) PMID:17085965
- end4 (clathrin adaptor End4): end4delta-talin (partial_amino_acid_deletion, Not assayed or wild type, microscopy) PMID:15827087
- rax2 (cell polarity factor Rax2): rax2delta (deletion, microscopy) PMID:17085965
- shk1 (PAK-like kinase Shk1): orb2-34 (unknown, Not assayed or wild type, microscopy) PMID:12764130
- tea1 (cell end marker Tea1): tea1delta (deletion, microscopy) PMID:17085965

Phenotype: activation of monopolar cell growth at new end
A regulation phenotype observed in the vegetative growth phase of the life cycle in which the activation of monopolar cell growth occurs at the new end of the cell, instead of at the old end, following cell division.
Identifier: FYPO:0003314
Synonyms: abnormal initiation of growth from new end following cell division; activation of monopolar vegetative cell growth at new end
Parent terms: is a abnormal activation of monopolar cell growth
